# riboflavin biosynthetic process

Organism: Caenorhabditis elegans
Source: Gene Ontology annotations
Aspect: biological process
Evidence codes: IEA electronic annotation

The chemical reactions and pathways resulting in the formation of riboflavin (vitamin B2), the precursor for the coenzymes flavin mononucleotide (FMN) and flavin adenine dinucleotide (FAD).

Genes annotated directly (1):
- rfk-1 (riboflavin kinase): involved in, IEA

Identifier: GO:0009231
Synonyms: riboflavin anabolism; riboflavin biosynthesis; riboflavin formation; riboflavin synthesis; vitamin B2 biosynthesis; vitamin B2 biosynthetic process
Parent terms: is a riboflavin metabolic process; is a water-soluble vitamin biosynthetic process; is a flavin-containing compound biosynthetic process
